Organism: Saccharomyces cerevisiae S288C
Source: Alliance of Genome Resources disease annotations
Evidence codes: IEA electronic annotation

Associated genes (1):
- URA2 (bifunctional carbamoylphosphate synthetase/aspartate transcarbamylase): marker via orthology, IEA based on Cad (Rno)

Disease: rhabdomyosarcoma
A skeletal muscle cancer that arise from skeletal muscle progenitors.
Identifier: DOID:3247
Synonyms: rhabdomyosarcomas
Parent terms: is a skeletal muscle cancer
